# RNA polymerase II regulatory region sequence-specific DNA binding (GO:0000977)

Organism: Drosophila melanogaster
Source: FlyEnrichr library GO Molecular Function 2018
Set type: genes annotated to a Gene Ontology molecular function

Genes (139):
abd-A, Abd-B, ac, ap, apt, ase, Atf3, B-H1, B-H2, bcd, bi, br, brk, bs, CG10543, CG10654, CG11247, CG11398, CG11906, CG1233, CG12605, CG14655, CG15269, CG1663, CG17803,
CG18011, CG1965, CG2120, CG2129, CG30431, CG32767, CG3281, CG3407, CG34376, CG3847, CG43347, CG43689, CG4374, CG4424, CG4496, CG4730, CG5245, CG6689, CG6791, CG6813, CG7786, CG8478, CG9727, CG9932, ci,
cic, Clk, ct, cwo, cyc, da, Dfd, Dif, dl, dmrt93B, dmrt99B, E(spl)m3-HLH, E(spl)m7-HLH, E(spl)m8-HLH, E(spl)mbeta-HLH, E(spl)mgamma-HLH, Eip75B, ems, en, ewg, ey, eyg, fkh, GATAd, GATAe,
gcm, grn, gsb, gsb-n, gt, hb, Hey, HLH3B, Hr3, Hr38, Hr39, Hr4, hry, Hsf, indra, Jra, kay, kipf, lmd, M1BP, Mad, MED8, mid, nau, Neu2,
Nf-YB, Nf-YC, NFAT, opa, pan, pb, Pbp45, Pbp95, Pdp1, Plzf, pnr, Pph13, prd, Pur-alpha, retn, Rfx, rn, salr, sc, Scr, sd, sim, slbo, srp, Ssdp,
stc, su(sable), sug, TfAP-2, tin, ttk, tup, Wbp2, wor, Xbp1, zen, zf30C, zfh1, zfh2
